MAML1-RBP-Jkappa- ICN1 complex
Xenopus tropicalis, Gene Ontology annotations

A protein complex that consists of the intracellular domain of Notch1 (ICN1), the DNA-binding transcription factor RBP-Jkappa, and the transcriptional coactivator Mastermind-like-1 (MAML1); the complex is involved in transcriptional activation in response to Notch-mediated signaling.

Identifier: GO:0002193
Synonyms: MAML1-CSL-ICN1; MAML1-CSL-Notch1 complex; MAML1-RBP-Jkappa-Notch1 complex
Parent terms: is a protein-containing complex
Aspect: cellular component
Evidence codes: IBA biological aspect of ancestor

Genes annotated directly (1):
- rbpj (recombination signal binding protein for immunoglobulin kappa J region): part of, IBA
